Organism: Homo sapiens
Source: Harmonizome dataset Pathway Commons Protein-Protein Interactions
Set type: interacting protein
Association: protein-protein associations from low-throughput or high-throughput protein-protein interaction data
Measurement: association by data aggregation

Genes (56):
ABL1, ACTB, BABAM1, CASK, CYLD, DDX23, DSC1, DSG1, EEF1AKMT3, EIF1B, GAPDH, GNAL, GPHN, JUP, KDM5B, LIN7C, LSM2, LSM4, LSM6, LSM7, MAP3K3, MAPK7, MEPCE, N4BP2L2, NAA38,
PDRG1, PFDN1, PFDN2, PFDN5, PFDN6, PPIH, PRP4K, PRPF3, PRPF31, PRPF4, PRPF6, PRPF8, RAN, RBM42, SART1, SNRNP27, SNRNP40, SORD, SPATA2, SSNA1, STAP1, TIMM50, TUBA3E, TUBA4A, TUBB,
TUT1, TXNL4A, UBC, UIMC1, USP39, VBP1

Gene list: PFDN4
prefoldin subunit 4. This gene encodes a member of the prefoldin beta subunit family. The encoded protein is one of six subunits of prefoldin, a molecular chaperone complex that binds and stabilizes newly synthesized polypeptides, thereby allowing them to fold correctly. The complex, consisting of two alpha and four beta subunits, forms a double beta barrel assembly with six protruding coiled-coils. [provided by RefSeq, Jul 2008] (NCBI Entrez Gene Database, 5203)
Link: http://www.ncbi.nlm.nih.gov/gene/5203
